Vasculitis
Homo sapiens, Enrichr library DisGeNET

Set type: genes associated with a disease
Resource: https://www.disgenet.org

Genes (135):
CRP, PALLD, CMAS, TLR5, ABCC8, EXT1, CFI, CYP2C9, PALD1, FLNB, CBL, MICA, IL2, ENO1, LAMP2, FN1, MMP9, DEFB4B, VCAM1, IL1RN, USO1, IL1A, DEFB104A, ERAP1, TLR4,
CD1E, KRT20, SERPINA3, LOC107984148, FCGR2C, CCL26, FASLG, CD22, HLA-DPB1, IL12A-AS1, TADA2A, MEFV, CTLA4, MPO, ELANE, RTEL1, LTBR, MS4A1, SERPING1, IL12B, IL23R, VEGFA, FCGR3B, MBL2, ADA,
PAEP, HLA-DRB1, CCR1, NXF1, S100A8, AGT, WDR11, FCGR2B, CASP10, CCL3L1, CCL5, C4A, POMC, STING1, CD28, FAS, PRTN3, IL1B, CXCL10, IL12A, KLRC4, ICAM1, IL6, IFNL3, CD83,
ABCC11, IL17A, ITGB2, TSLP, NFKB1, IL10, CAST, CYP2C19, IL17RA, HLA-DRB4, PTX3, SLC3A2, PTPN22, CXCR3, S100A12, BCL2, CCR5, KIR2DS2, RXRB, SERPINA13P, SEC14L2, GYPA, CYP2B6, PMP22, F5,
DEFB104B, CX3CR1, HLA-C, MVK, STAT4, AKR1B1, RBM45, ADA2, S100A9, MMP2, NOS3, VWF, CXCR4, HLA-DQB1, HMGB1, SH2D1A, GEMIN2, CAV1, IL18, ANPEP, WG, DEFB4A, TNF, UBAC2, CDR3,
MLX, SERPINA1, IFIH1, CSK, IFNG, FCGR2A, CXCL13, NOS2, LOC102723407, HLA-B
